cblb
Homo sapiens, Harmonizome dataset GeneRIF Biological Term Annotations

Cbl proto-oncogene B, E3 ubiquitin protein ligase.  (NCBI Entrez Gene Database, 868)

Set type: biological term
Association: gene-biological term associations from literature-supported statements describing functions of genes
Measurement: association by literature curation

Genes (30):
ARHGEF6 CBL CBLB CD2AP CRKL CTLA4 CXCL12 DDR2 EGFR FBXO32 FLT3 FOXP3 GP6 IGF1 IL12B IL2 ITCH MIR200C MMAA MMAB MMUT NFKB1 PTPRC RAPGEF1 SH3KBP1
TGFB1 TMEM39A TNFRSF10A TNFRSF10B ZEB2
